# ZNF18 (zinc finger protein 18)

Organism: Homo sapiens
Source: ChEA3 tissue library, brain
Content: genes co-expressed with the factor in samples of this tissue

Co-expressed genes (300):
KRT28, GGTLC1, GGTLC4P, RP11-214K3.5, RNF139, MYO5BP1, RP11-107P7.6, TMPRSS11GP, GGTLC3, RP11-393I2.2, OR13D2P, RP11-586E1.1, GGT2P, DCAF13P1, AFTPH, TMPRSS11CP, AC118758.1, DCAF13P3, RP11-215I16.1, TMEM248P1, RP13-210D15.9, RP13-1056D16.2, IGLVIVOR22-2, AMPD1, RP11-11A5.1,
OR52B1P, PSMD10, ZNF812P, RP11-565J7.1, NANOGP5, RP1-27O5.3, RP11-38G5.3, RP11-506H20.2, CYP51A1P3, RP11-289A15.1, ANKRD10, RDH16, ZNF135, FAM110B, SLC35F1, MYL6P1, WT1, DBI, RAP2B, TRIM27, MRPL39, KDM5B, NAE1, RBM6, VN1R5,
RP11-460G11.2, H2AZ1, RP11-529H22.1, SRSF3, EYA4, CREB5, EFCAB3, GARIN4, COPB1, CSNK1A1, LDHAL6EP, CTD-2349B8.1, BMS1P17, TCF23, SLC22A16, LINC00265-2P, STMN1P2, PCDHB11, NHSL1, SLC25A41, TECRL, APOBR, NBPF14, ADCK5, GTF3C2,
CFHR3, AC109815.2, BRCA2, PTPRZ1, RP11-85L21.5, BRPF1, ZNF426, RP11-153M7.3, DYNLL1P7, PON2, ILF2, CRX, ZWILCH, RP11-460B17.1, SNRPGP10, VTA1, RP4-635E18.9, UGT2A1, RP5-837O21.2, MARK2P8, RP11-226E21.4, WTAP, ERMAP, HIF1AP1, CDCA7,
AC022182.2, THRAP3, SRSF6, PNP, RP11-44F14.1, HTN3, PSMB5, TAS2R12P, OTUD6A, ADRB3, THSD1, BCRP2, TSSC4, NASP, ELOVL2, FANCG, RHOJ, FMO5, RP11-19N8.2, GALR1, SLFN12L, STK31, LDHAL6CP, GPR141, USP28,
SGCA, RP1-159A19.3, NEB, HAT1, XXBAC-BPG541D20.6, XXBAC-BCX360G3.2, XXBAC-BPG554J19.2, OSTC, FYB2, SAR1A, EEF1E1, PIWIL3, DAD1, ANKRD44, ZNF254, F2RL3, RP11-995C19.2, ZBTB8A, MORF4L1, HAUS8, ZBTB43, SDCBP, HTRA4, SNRPG, OCLN,
ADGRA3, GAPT, AASS, RDH8, LCORL, DCLRE1C, ZNF518B, RP11-798G7.4, RP3-415N12.1, TCAM1P, CTD-2010I16.1, FAM76A, PSMD14, RP11-757O6.7, MRPL50, NLRP12, NUP160, OR52I1, HYAL4, ZNF286A, RGS21, ACAT2, GOLGA2P11, CNOT10, CEP41,
TNRC6B, C1orf56, RP11-50E11.2, NSUN4, SACK1F, TRAV2, AC068831.17, HCAR1, POU5F2, ZNF440, DNAJB13, BIRC5, EIF1P5, DUOX2, AOC1, CHD9, GXYLT1P2, UBQLN3, NBPF10, TASP1, EXOSC8, MSS51, SEM1, OLA1P3, CSTF3,
DERL2, ADAMTS7P4, RAP2C, MEIOC, TDP1, LYN, CIROZ, CAPZA1, PSMB3, PTGFRN, ARHGAP15, NPAP1, LY9, RP11-6L6.2, CSRP2, AF131216.1, SEPTIN11, RP11-344N10.4, PINLYP, NME1, ADAM5, TOGARAM2, TOR1AIP2, OCIAD2, RP11-307A17.2,
ZNF207, CHP1, EIF1AY, ANAPC13, RP11-428G5.7, DYNAP, ASZ1, CDKN3, KRABD4, LSM12, STPG2, LCLAT1, AC096553.5, IFT81, TAF9, MTCO1P9, POTEC, HMGN2, ST13P14, DPH3, TRIM61, NDUFA9P1, PAICS, TMCO5A, MARCKS,
SNRPE, SUMO1, AC121251.1, C6orf132, OR6K3, EIF3M, DELEC1, PSMB1, PPP5D1P, BZW1, ADSL, CTCFL, FIG4, GINS2, FASTKD3, HNF1A, VN1R1, PDE6A, CASP2, HFE, POLR2G, PCBD2, HMGN3, CDH17, CEP97,
GPN1, ZG16, RP11-635N19.2, KCNA7, CEACAM5, TMEM60, UBE2D4, SFXN2, ZNF665, SEC14L6, SMC3, IGDCC4, RP1-76C18.1, GBP4, MTPAP, STT3A, RP11-113D6.10, AK6, HSPD1, BCCIP, RBMX, NOL4L, WFDC11, NUP107, PBDC1
